Disease: nephrogenic diabetes insipidus
Species: Rattus norvegicus
Database: Rat Genome Database disease ontology annotations
Description: A diabetes insipidus that is characterized by a complete or partial resistance of the kidneys to vasopressin (ADH).
Identifier: DOID:12387
Synonyms: acquired nephrogenic diabetes insipidus; ADH-Resistant Diabetes Insipidus; Congenital Nephrogenic Diabetes Insipidus; Diabetes Insipidus Renalis; NDI; vasopressin-resistant diabetes insipidus
Parent terms: is a kidney disease; is a diabetes insipidus
Child terms with annotated genes: X-linked nephrogenic diabetes insipidus (1); nephrogenic diabetes insipidus type 2 (1)
Evidence codes: IAGP association of genotype and phenotype; IDA direct assay; IEP expression pattern; ISO sequence orthology; ISS sequence or structural similarity

Genes annotated directly (13):
- Akr1b1 (aldo-keto reductase family 1 member B1): ISO PMID:10913167
- Aqp2 (aquaporin 2): IEP PMID:18296634; ISO PMID:11035038; ISO from ClinVar PMID:11853799; 14 more
- Aqp3 (aquaporin 3 (Gill blood group)): ISS from MouseDO
- Avpr2 (arginine vasopressin receptor 2): ISO from ClinVar PMID:10026829; ISO from CTD PMID:12414899; ISO PMID:17020465; 6 more
- Clcnka (chloride voltage-gated channel Ka): ISO PMID:9916798; ISS from MouseDO
- Grn (granulin precursor): ISS from MouseDO
- Prkca (protein kinase C, alpha): ISO from CTD PMID:25006961
- Ptger4 (prostaglandin E receptor 4): treatment, ISO PMID:19729836
- Rnf40 (ring finger protein 40): IEP PMID:21734099
- Scnn1a (sodium channel epithelial 1 subunit alpha): treatment, IDA PMID:16332930
- Sirt1 (sirtuin 1): ISS from MouseDO
- Slc4a4 (solute carrier family 4 member 4): IDA PMID:12944321
- Stim1 (stromal interaction molecule 1): IAGP PMID:26574044
